Organism: Caenorhabditis elegans
Source: WormBase anatomy annotations

Genes expressed here (38):
- che-13 (Intraflagellar transport protein che-13): WBPaper00005786
- lov-1 (Location of vulva defective 1): WBPaper00003680
- ins-2 (putative insulin-like peptide beta-type 2): WBPaper00004623
- mab-20 (Semaphorin-2A): WBPaper00003939
- mab-21 (Protein male abnormal 21): WBPaper00004801
- unc-18 (Acetylcholine regulator unc-18): uncertain, WBPaper00028400
- flp-19 (WANQVRF-amide): uncertain, WBPaper00024197
- mab-3 (Protein male abnormal 3): WBPaper00004324
- unc-130 (Forkhead box protein unc-130): WBPaper00004380
- ceh-13 (Homeobox protein ceh-13): WBPaper00005911
- eff-1 (Protein kinase domain-containing protein): uncertain, WBPaper00005122
- nphp-1 (Nephrocystin-1-like protein): WBPaper00025119
- mec-6 (Mechanosensory abnormality protein 6): WBPaper00005591
- eat-20 (Abnormal pharyngeal pumping eat-20): WBPaper00003907
- arl-13 (ADP-ribosylation factor-like protein 13B): WBPaper00024444
- nhr-22 (Nuclear hormone receptor family member nhr-22): uncertain, WBPaper00006194
- mab-23 (DM domain-containing protein mab-23): WBPaper00005463
- pkd-2 (Polycystin-2): WBPaper00003680; WBPaper00004854; WBPaper00031505
- arl-6 (ADP-ribosylation factor-like protein 6): WBPaper00024444
- cat-2 (Biopterin-dependent aromatic amino acid hydroxylase family profile domain-containing protein;Tyrosine 3-monooxygenase): WBPaper00003844
- hsp-43 (SHSP domain-containing protein): uncertain, WBPaper00004387
- bas-1 (Aromatic-L-amino-acid decarboxylase): uncertain, WBPaper00024422
- dmd-3 (Doublesex- and mab-3-related transcription factor dmd-3): WBPaper00031953
- gly-2 (Alpha-1,6-mannosylglycoprotein 6-beta-N-acetylglucosaminyltransferase): uncertain, WBPaper00005377
- eat-4 (Major facilitator superfamily (MFS) profile domain-containing protein;putative vesicular glutamate transporter eat-4): WBPaper00060815
- che-2 (WD_REPEATS_REGION domain-containing protein): WBPaper00003761
- srd-1 (Serpentine receptor class delta-1): uncertain, WBPaper00002314
- osm-5 (Intraflagellar transport protein 88 homolog): WBPaper00004603
- egl-2 (Potassium voltage-gated channel protein eag): uncertain, WBPaper00003771
- rcan-1 (Calcipressin-like protein): uncertain, WBPaper00005829
- unc-103 (Cyclic nucleotide-binding domain-containing protein;Potassium voltage-gated channel unc-103): uncertain, WBPaper00027020
- sop-3 (Mediator complex subunit 1;Mediator of RNA polymerase II transcription subunit 1.1): WBPaper00004616
- chn-1 (E3 ubiquitin-protein ligase CHIP): uncertain, WBPaper00006537
- ida-1 (Receptor-type tyrosine-protein phosphatase-like ida-1): WBPaper00004433
- ldb-1 (LIM domain-binding protein 1;LIM interaction domain-containing protein): WBPaper00004360
- ten-1 (EGF-like domain-containing protein;Teneurin-1;Tox-GHH domain-containing protein): WBPaper00025239
- smp-2 (Sema domain-containing protein): uncertain, WBPaper00005258
- bbs-5 (BBSome complex member bbs-5): WBPaper00013451

Genes expressed here: WBPaper00024175 (4):
- bbs-2 (BBSome complex member bbs-2)
- bbs-8 (Tetratricopeptide repeat protein 8)
- bbs-1 (BBSome complex member BBS1)
- osm-12 (BBSome complex member bbs-7)

Genes expressed here: uncertain, WBPaper00013489 (13):
cwp-2 hlh-10 cwp-1 AH6.3 egl-46 twk-9 cwp-3 cwp-4 aptf-4 ces-2 tbb-4 srw-140 ceh-48

Structure: R9AL
Male sensory rays, neuron, striated rootlet
Identifier: WBbt:0003971
Parent terms: is a R9A; is a post-embryonic cell; part of ray 9 left
